endomembrane system
Xenopus laevis, Gene Ontology annotations

A collection of membranous structures involved in transport within the cell. The main components of the endomembrane system are endoplasmic reticulum, Golgi bodies, vesicles, cell membrane and nuclear envelope. Members of the endomembrane system pass materials through each other or though the use of vesicles.

Identifier: GO:0012505
Parent terms: is a cellular anatomical structure
Child terms with annotated genes: nuclear envelope (170); endosome (550); endoplasmic reticulum (1129); Golgi apparatus (922); clathrin-coated pit (52); transport vesicle (161); secretory granule (61); retromer complex (5); nuclear outer membrane-endoplasmic reticulum membrane network (837)
Aspect: cellular component
Further genes annotated only to more specific terms: 2398
Evidence codes: IEA electronic annotation

Genes annotated directly: located in, IEA (382):
abca3.L abca3.S abcb9.L abcg1.L acap2.S adam11.L adam11.S adam22.L ap1b1.L ap1b1.S ap1g1.L ap1g2.L ap1g2.S ap2b1.L ap2b1.S ap4b1.L ap4e1.S ap4s1.L aplp2.L aplp2.S app.L app.S arhgap32.L arhgap32.S asph.L
atp2c1.L atp2c1.S atp2c2.L atp2c2.S atp6ap1.2.L atp6ap1.2.S atp6ap1.L atp6ap1.S atp6ap1l.L atp6v1g2.L atp6v1g2.S atp8a1.L atp8a1.S atp8b1.S atp8b4.L atp8b4.S atp9b.L b3gat1l.L b3gat1l.S b3gat2.L b3gat2.S b3glct.L b3glct.S bcl2l10.L bcl2l10.S
bet1.L bet1.S bin1.L bin2.L bin2.S cacfd1.S calr.L calr.S canx.L canx.S capn3.L capns1.L ccnd2.L ccnd2.S cdc42ep1.L cdc42ep1.S cdc42ep2.L cdc42ep2.S cdc42ep3.L cdc42ep3.S cdc42ep4.L cdc42ep4.S cdc42ep5.L cdc42ep5.S cdk5r1.L
cdk5r1.S cdk5r1l.L cdk5r1l.S cdk5r2.L cdk5r2.S cep68.L cept1.S chmp6.L chmp6.S chpt1.L chpt1.S clgn.L clgn.S clint1.L clint1.S cln3.L clvs2.L cnmd.L cnmd.S cpe.L cpe.S cplx3.L cpn1.S cracr2a.S creg1.L
creg2.L dmxl1.L dmxl2.L dmxl2.S dnm1.S dnm1l.L dnm1l.S dnm2.L dnm2.S dram1.L dram1.S entpd4.L entpd4.S entpd7.L errfi1.L fig4.L fndc3a.L fndc3a.S fndc3b.L fndc3b.S gask1a.L gask1a.S gask1b.L gask1b.S gca.L
gca.S gcc1.L gcc1.S gdpd5.S glce.L glce.S golt1b.S gsdme.L hepacam.L hepacam.S hepacam2.L hs3st2.L hs3st2.S hs3st3a1.L hs3st6.L hs3st6.S ica1.L ica1.S igf2r.L jak1.L jak1.S jak2.L kcnq1.L kcnq1.S laptm4a.L
laptm4a.S laptm4b.L laptm4b.S laptm5.L laptm5.S lbr.S lman1.L lman1.S lman2.L lman2.S lman2l.L lman2l.S lmtk2.L lmtk2.S lnpep.S lrit3.L lrrc39.L lsr.S m6pr.L m6pr.S man1a1.L man1a1.S man1a2.L man1c1.L man1c1.S
map1lc3c.L mark2.L mbtps2.L minar1.L minar1.S minar2.L mmd.L mmgt1.L mmgt1.S mppe1.L mtmr1.L mtmr4.S mtmr7.L myrf.L ncstn.L ncstn.S ndfip1.L ndfip1.S nherf1.L nherf1.S nherf2.S nos1.L npc1.L npc1l1.L nrbp1.L
nrbp1.S nucb1.L nucb1.S nucb2.L nucb2.S osbpl8.L osbpl8.S p4hb.S pacsin3.S pard3b.L pard3b.S pcsk4.L pcsk7.L pcsk7.S pi4kb.L picalm.L picalm.S picalml.S pitpnm2.L pjvk.L pjvk.S pld1.L pld1.S plekhf2.L plekhf2.S
plekhm2.S prkcg.L prkcg.S ptges2.L ptpn1.L ptpn1.S ptpn2.L ptpn2.S ptprr.L rab11a.L rab11a.S rab11b.2.L rab11b.2.S rab11b.L rab11b.S rab25.L rab25.S rab27a.L rab27a.S rab27b.L rab27b.S rab29.S rab32.L rab32.S rab33a.L
rab33b.L rab33b.S rab38.L rab38.S rab44.L rab4b.L rab4b.S rap2a.L rap2a.S rap2b.L rap2b.S rap2c.L rap2c.S rasl10b.L rasl10b.S rhbdf1.S rhbdf2.L rhbdf2.S rhebl1.L rhebl1.S rnd3.L rnd3.S rnf128.L rnf185.L rnf185.S
rnf5.L rnf5.S rp2.L rp2.S rraga.L rraga.S rufy3.L rufy3.S sec22b.L sec22b.S sez6l2.L sft2d1.L sft2d1.S sft2d2.L sft2d2.S si.L slc22a4.L slc22a4.S slc27a4.L slc27a4.S slc2a10.S slc2a12.L slc35b4.L slc37a4.L snta1.L
snta1.S sntb1.L sntb1.S snx10.L snx10.S snx11.S snx27.L snx27.S snx31.S sphk1.L sphk2.L sphk2.S spns2.S sppl2a.L sppl2a.S sppl3.L sppl3.S srd5a3.S sri.L sri.S srpk2l.L st14.L st14.S stx12.L stx19.S
stx4.L stx7.L syt11.S syt4.L syt4.S syt7.L sytl1.L sytl1.S tap1.L tap2.L tbc1d24.2.L tbc1d24.L tlr7.L tm6sf2.L tm7sf2.L tmem135.S tmem150c.L tmem163.L tmem163.S tmem41b.L tmem43.L tmem63a.L tmem63a.S tmem63b.L tmem63b.S
tor1a.L tor1a.S tor1b.L tor2a.L tor3a.L tor4a.L tor4a.S txndc5.L txndc5.S tyk2.L ubiad1.L ubiad1.S vamp1.L vamp2.S vamp4.L vamp4.S vamp5.S vamp7.L vamp7.S vamp8.L vamp8.S vldlr.S vps45.S vti1a.L vti1a.S
vti1b.S XB5822256.L XB5822256.S XB5873314.L XB5896658.S XB5937757.L zdhhc12.L
